# migrasome (GO:0140494)

Organism: Mus musculus
Source: miEAA, GO Annotations indirect mature

microRNAs (5):
mmu-miR-17-5p, mmu-miR-1a-3p, mmu-miR-297a-5p, mmu-miR-301b-3p, mmu-miR-7b-5p
